Relations of Homo sapiens CCN2 in curated interaction databases, through Pathway Commons

CCN2 interacts with ACADS (BioGRID) [PMID 33961781]; ACTB (BioGRID/HPRD) [PMID 12470643]; ACTG1 (HPRD) [PMID 12470643]; AP3D1 (HPRD) [PMID 16457822]; APEX1 (BIND) [PMID 15674341]; ARIH1 (IntAct/BioGRID) [PMID 28514442]; ATF2 (BIND) [PMID 15546613]; C4orf17 (BioGRID) [PMID 33961781]; CCN3 (HPRD) [PMID 9927660]; CEP43 (IntAct) [PMID 23142580]; COA7 (IntAct/BioGRID) [PMID 28514442, 33961781]; CREBBP (IntAct/BioGRID) [PMID 28514442, 33961781]; CTNNB1 (BIND) [PMID 15735679]; DDX5 (BIND) [PMID 15660129]; E2F1 (BIND) [PMID 11799066, 11799067]; E2F4 (BIND) [PMID 11799066, 11799067, 15525513, 15782160]; EGFR (BioGRID) [PMID 23175185]; ELAVL1 (BioGRID) [PMID 19322201]; EP300 (BIND/IntAct/BioGRID) [PMID 11314031, 28514442, 33961781]; ERBB4 (HPRD) [PMID 12297288]; ESR1 (IntAct) [PMID 21629692]; ESR2 (IntAct) [PMID 21629692]; FBLN1 (BioGRID) [PMID 9927660]; FGFR2 (IntAct) [PMID 23142580]; FGFR3 (IntAct) [PMID 23142580].
CCN2 interacts with FN1 (IntAct) [PMID 16457822]; FZR1 (IntAct/BioGRID) [PMID 28514442, 33961781]; H4C1 (BIND) [PMID 15688035]; H4C11 (BIND) [PMID 15688035]; H4C12 (BIND) [PMID 15688035]; H4C13 (BIND) [PMID 15688035]; H4C14 (BIND) [PMID 15688035]; H4C15 (BIND) [PMID 15688035]; H4C16 (BIND) [PMID 15688035]; H4C2 (BIND) [PMID 15688035]; H4C3 (BIND) [PMID 15688035]; H4C4 (BIND) [PMID 15688035]; H4C5 (BIND) [PMID 15688035]; H4C6 (BIND) [PMID 15688035]; H4C8 (BIND) [PMID 15688035]; H4C9 (BIND) [PMID 15688035]; HDAC1 (BIND) [PMID 15674334]; HSPG2 (HPRD) [PMID 12811819]; INSIG1 (BioGRID) [PMID 32322062]; INSIG2 (BioGRID) [PMID 32322062]; ITGA5 (IntAct) [PMID 16457822]; JUN (BIND) [PMID 15546613]; KDM5A (BIND) [PMID 15949438]; KLHL23 (IntAct/BioGRID) [PMID 28514442, 33961781]; LIMS1 (IntAct/BioGRID) [PMID 23414517].
CCN2 interacts with LRP1 (HPRD) [PMID 14585398]; LRP2 (IntAct/BioGRID) [PMID 28514442, 33961781]; MED1 (BIND) [PMID 15989967]; MED21 (BIND) [PMID 15989967]; MITF (BIND) [PMID 15716956]; MTDH (BioGRID) [PMID 22199357]; MYC (BIND/BioGRID) [PMID 15856024, 35013218]; PAX3 (BIND) [PMID 15688035]; POLR2A (BIND) [PMID 15899964]; POLRMT (BIND) [PMID 16079853]; RB1 (BIND) [PMID 15716956, 15949438]; RBL2 (BIND) [PMID 15525513, 15949438]; RHOBTB1 (BIND) [PMID 15949438]; RSPH1 (IntAct) [PMID 35914814]; SMARCA4 (BIND) [PMID 15780937]; SOX2 (BioGRID) [PMID 34732716]; SP1 (BIND) [PMID 11314031, 15674334]; SP3 (BIND) [PMID 11314031]; TAF1 (BIND) [PMID 15899964]; TAF4B (BIND) [PMID 15601843]; TGFB1 (HPRD) [PMID 10457363]; TGFB2 (HPRD) [PMID 10457363]; TGFB3 (HPRD) [PMID 10457363]; TGOLN2 (BioGRID) [PMID 35696571]; TP53 (BIND) [PMID 15660129, 15674334, 15856012, 15989967, 16009130].
CCN2 interacts with TP63 (BIND) [PMID 15856012]; TP73 (BIND) [PMID 15856012, 15893728]; TRIM68 (IntAct/BioGRID) [PMID 28514442, 33961781]; VEGFA (BioGRID/HPRD) [PMID 11744618]; ZBTB17 (BIND) [PMID 15856024, 16142238]; ZRANB1 (BioGRID) [PMID 35944360].
CCN2 is in a complex with ACTB (CORUM) [PMID 12470643]; ACTG1 (CORUM) [PMID 12470643].